Piroxicam Action Pathway
Homo sapiens, SMPDB, Enrichment Map gene sets

Identifier: SMP0000077

Genes (29):
ALOX12 PTGS1 EPHX2 CYP2E1 GPX1 ALOX15B CBR1 PRXL2B ALOX12B CYP2B6 CYP2C8 CYP4A11 ALOX15 PTGES CYP4F2 PTGIS LTA4H PLA2G4B AKR1C3 CYP4F3 PTGDS PTGS2 CYP2J2 TBXAS1 CYP2U1
LTC4S GGT1 ALOX5 CYP4F8
